Set: PMC8268371-12885 2021 8511 MOESM1 ESM.xlsx-ETCC-010 up-ETCC-010 Genes Overexpressed Compared To MCF10A P-Value 0 05
Species: Homo sapiens
Database: Enrichr library Rummagene signatures
Study: PMC8268371
Set type: gene sets mined from supplementary tables of open-access papers
Resource: https://rummagene.com/

Labelled up (249):
ABCC3, ACBD7, ACO1, AHI1, AKAP12, AKR1B1, ALDH1A3, ALYREF, ANKRD9, AOX1, ARHGAP26, ARHGAP29, ARMC9, ARMCX3, ASF1B, ATAD3A, ATAD3B, ATAD3C, ATP2B1, ATP6V0E2, ATP8B2, AURKB, AXL, BDKRB1, BDNF,
BIRC2, BMERB1, CA9, CALU, CAMK1, CAMK2N1, CBX6, CCBE1, CCDC85B, CCDC9B, CCND1, CD320, CD68, CDC25A, CDC45, CDCA3, CDCA7, CDH24, CDIN1, CDR2, CENPK, CFL2, CNN3, COL18A1, COL4A1,
COL4A2, COTL1, CPA4, CPNE7, CSF1, CTNNAL1, CTXN1, CUTC, CXCL1, CXCL2, CXCL3, DCUN1D5, DDAH1, DLC1, DLG4, DOCK11, DONSON, DRAP1, DSN1, DUSP4, DUSP5, DYNC2H1, EIF5A2, ENKD1, EPB41L2,
EPHA2, ERCC6L, ESCO2, EXO1, F3, FAM107B, FAM167A, FAM171A1, FBN1, FBXO17, FBXO2, FBXO5, FEN1, FHL1, FILIP1L, FOXA1, FTL, GABRE, GALK1, GALNT7, GCLM, GINS1, GINS2, GPR176, GULP1,
HABP4, HACD1, HBS1L, HELLS, HJURP, HK2, HMGA1, HMGA2, HSF2, IDH2, IKBKG, IL1B, INSIG1, ITGA4, ITGA5, ITGB5, KCNAB2, KCTD17, KIF3C, KIF7, KIFC3, LARP6, LIF, LIMCH1, LOXL2,
LPXN, LRP8, LRRC20, LTBP3, LXN, MAP1B, MAPK12, MATN2, MCM10, MCM5, MCM6, MCM7, MEIS2, METTL21A, MICAL2, MLF1, MLLT11, MOK, MOSPD1, MRC2, MTFR2, MXRA7, MYBL2, NCAPG2, NECAB3,
NEIL3, NFE2L3, NMT2, NRP1, NRP2, NT5E, NTN4, NUCB2, ORC6, PANX2, PAQR4, PARP2, PCDH7, PDXP, PEX7, PHLDA2, PIMREG, PKIG, PKMYT1, PLAAT3, PLEK2, PLPP2, POFUT2, POLA2, PRKCA,
PRPS2, PTGR1, QSOX1, RAD51AP1, RAD54L, RAI14, RCAN1, RELT, REXO5, RFC2, RFC4, RHOBTB3, RMI2, RND3, RNF24, RRM2, RUSC2, SAMHD1, SAPCD2, SCRN1, SELENOM, SERPINE1, SEZ6L2, SFMBT2, SH2B3,
SHB, SHCBP1, SLC35E4, SLC7A11, SMARCD3, SMTN, SNCA, SNRPA1, SNTA1, SPC25, SPOCK1, SPRED1, STC1, STK39, SYDE1, TBC1D32, TBL1X, TBL1Y, TBPL1, TBX3, TCEAL3, TCEAL5, TEDC1, TEX30, TFPI,
THBS2, TK1, TMEM123, TMEM54, TPST1, TRIB1, TSPAN5, TXNRD1, TYRO3, UACA, UBASH3B, UBE2S, UGDH, UPP1, VEGFC, VLDLR, WDR62, WDR76, WFS1, YAP1, ZDHHC2, ZEB1, ZNRF1, ZSWIM4
